GO term: lysine-tRNA ligase activity
Species: Caenorhabditis elegans
Database: Gene Ontology annotations
Description: Catalysis of the reaction: ATP + L-lysine + tRNA(Lys) = AMP + diphosphate + L-lysyl-tRNA(Lys).
Identifier: GO:0004824
Synonyms: lysyl-tRNA synthetase activity
Parent terms: is a aminoacyl-tRNA ligase activity
Aspect: molecular function
Evidence codes: IBA biological aspect of ancestor; IEA electronic annotation

Genes annotated directly (1):
- kars-1 (Lysine--tRNA ligase): enables, IEA; IBA
